GO term: phosphatidylinositol-4,5-bisphosphate 4-phosphatase activity
Species: Mus musculus
Database: Gene Ontology annotations
Description: Catalysis of the reaction: 1-phosphatidyl-1D-myo-inositol 4,5-bisphosphate + H2O = 1-phosphatidyl-1D-myo-inositol 3-phosphate + phosphate.
Identifier: GO:0034597
Synonyms: 1-phosphatidyl-1D-myo-inositol-4,5-bisphosphate 4-phosphohydrolase activity; phosphatidyl-myo-inositol-4,5-bisphosphate 4-phosphohydrolase activity
Parent terms: is a phosphatidylinositol phosphate 4-phosphatase activity; is a phosphatidylinositol-4,5-bisphosphate phosphatase activity
Aspect: molecular function
Evidence codes: IBA biological aspect of ancestor; IEA electronic annotation; ISO sequence orthology; ISS sequence or structural similarity

Genes annotated directly (2):
- Pip4p2 (phosphatidylinositol-4,5-bisphosphate 4-phosphatase 2): enables, IEA; ISS; IBA; ISO
- Pip4p1 (phosphatidylinositol-4,5-bisphosphate 4-phosphatase 1): enables, IEA; ISS; IBA; ISO
